small ribosomal subunit rRNA binding
Homo sapiens, Harmonizome dataset GO Molecular Function Annotations 2025

Interacting selectively and non-covalently with the small ribosomal subunit RNA (SSU rRNA), a constituent of the small ribosomal subunit. In S. cerevisiae, this is the 18S rRNA. (Gene Ontology, GO_0070181)

Link: http://amigo.geneontology.org/amigo/term/GO:0070181
Set type: molecular function
Association: gene-molecular function associations from curated gene annotations
Measurement: association by literature curation

Genes (8):
CIRBP, MAP3K20, MRPS18A, MRPS18C, MRPS6, RPS13, RPS3, UTP23
